Organism: Drosophila melanogaster
Source: Alliance of Genome Resources disease annotations
Evidence codes: IEA electronic annotation

Associated genes (1):
- dpp (decapentaplegic): implicated via orthology, IEA based on BMP2 (Hsa)

Disease: hemochromatosis type 1
A hemochromatosis that has material basis in homozygous or compound heterozygous mutation in the HFE gene on chromosome 6p22.
Identifier: DOID:0111029
Synonyms: hereditary hemochromatosis type 1; HFE1; HFE-RELATED CONDITION; symptomatic form of classic hemochromatosis; symptomatic form of hemochromatosis type 1; symptomatic form of HFE-related hereditary hemochromatosis
Parent terms: is a hemochromatosis
